Compound: ABL127
Species: Homo sapiens
Database: Probes & Drugs

Targets (5):
- ATM (ATM serine/threonine kinase): biochemical pActivity 4.6
- HSF1 (heat shock transcription factor 1): cellular pActivity 4.83
- PPME1 (protein phosphatase methylesterase 1): inhibitor; biochemical pActivity 7.34; cellular pActivity 8.07
- RORC (RAR related orphan receptor C): biochemical pActivity 4.95
- TGR: biochemical pActivity 4.8
